# N-ethylmaleimide reductase activity

Organism: Escherichia coli K-12
Source: Gene Ontology annotations
Aspect: molecular function
Evidence codes: EXP inferred from experiment; IEA electronic annotation

Catalysis of the reaction: N-ethylmaleimide + NADPH + 2 H+ = N-ethylsuccinimide + NADP+.

Genes annotated directly (1):
- nemA (N-ethylmaleimide reductase): enables, EXP PMID:23506073; EXP PMID:9013822; IEA

Identifier: GO:0008748
Parent terms: is a oxidoreductase activity, acting on the CH-CH group of donors, NAD or NADP as acceptor
